Organism: Homo sapiens
Source: miEAA, GO Annotations indirect mature

microRNAs (184):
hsa-miR-100-3p hsa-miR-106a-5p hsa-miR-106b-5p hsa-miR-1179 hsa-miR-1180-5p hsa-miR-122-5p hsa-miR-1224-3p hsa-miR-1233-5p hsa-miR-1253 hsa-miR-1267 hsa-miR-1279 hsa-miR-129-5p hsa-miR-1295b-5p hsa-miR-136-5p hsa-miR-143-3p hsa-miR-143-5p hsa-miR-150-5p hsa-miR-16-5p hsa-miR-17-5p hsa-miR-186-3p hsa-miR-1912-3p hsa-miR-192-5p hsa-miR-197-3p hsa-miR-200c-5p hsa-miR-203b-3p
hsa-miR-204-5p hsa-miR-20a-5p hsa-miR-20b-5p hsa-miR-211-5p hsa-miR-212-5p hsa-miR-215-5p hsa-miR-221-5p hsa-miR-302a-3p hsa-miR-302a-5p hsa-miR-302b-3p hsa-miR-302c-3p hsa-miR-302d-3p hsa-miR-302e hsa-miR-30c-1-3p hsa-miR-30c-2-3p hsa-miR-31-5p hsa-miR-3135b hsa-miR-3155a hsa-miR-3155b hsa-miR-3170 hsa-miR-3176 hsa-miR-329-3p hsa-miR-338-5p hsa-miR-34a-5p hsa-miR-34c-5p
hsa-miR-3616-3p hsa-miR-362-3p hsa-miR-3622b-5p hsa-miR-3652 hsa-miR-3664-5p hsa-miR-367-5p hsa-miR-371a-5p hsa-miR-371b-5p hsa-miR-372-3p hsa-miR-372-5p hsa-miR-373-3p hsa-miR-373-5p hsa-miR-3922-3p hsa-miR-3938 hsa-miR-3941 hsa-miR-4282 hsa-miR-4291 hsa-miR-4310 hsa-miR-4312 hsa-miR-4325 hsa-miR-4422 hsa-miR-4423-5p hsa-miR-4430 hsa-miR-4436b-3p hsa-miR-4456
hsa-miR-449a hsa-miR-449b-5p hsa-miR-4524a-3p hsa-miR-4534 hsa-miR-4632-5p hsa-miR-4639-3p hsa-miR-4653-3p hsa-miR-4659a-3p hsa-miR-4659b-3p hsa-miR-4699-5p hsa-miR-4708-5p hsa-miR-4714-5p hsa-miR-4753-3p hsa-miR-4755-5p hsa-miR-4757-5p hsa-miR-4768-5p hsa-miR-4770 hsa-miR-4786-5p hsa-miR-4797-5p hsa-miR-484 hsa-miR-493-5p hsa-miR-5006-3p hsa-miR-5007-3p hsa-miR-500b-3p hsa-miR-504-3p
hsa-miR-507 hsa-miR-5089-5p hsa-miR-512-3p hsa-miR-514a-5p hsa-miR-5190 hsa-miR-519d-3p hsa-miR-520a-3p hsa-miR-520b-3p hsa-miR-520c-3p hsa-miR-520d-3p hsa-miR-520e-3p hsa-miR-520g-3p hsa-miR-520h hsa-miR-526b-3p hsa-miR-526b-5p hsa-miR-541-3p hsa-miR-548e-5p hsa-miR-550a-3p hsa-miR-550b-3p hsa-miR-557 hsa-miR-5587-5p hsa-miR-5693 hsa-miR-5698 hsa-miR-603 hsa-miR-6088
hsa-miR-616-5p hsa-miR-617 hsa-miR-623 hsa-miR-633 hsa-miR-6499-3p hsa-miR-6501-5p hsa-miR-6505-3p hsa-miR-6513-3p hsa-miR-6514-5p hsa-miR-654-5p hsa-miR-6728-3p hsa-miR-6731-5p hsa-miR-6734-3p hsa-miR-6735-5p hsa-miR-6744-3p hsa-miR-6747-3p hsa-miR-6758-3p hsa-miR-6769a-5p hsa-miR-6769b-5p hsa-miR-6778-3p hsa-miR-6778-5p hsa-miR-6788-5p hsa-miR-6794-3p hsa-miR-6801-5p hsa-miR-6805-3p
hsa-miR-6809-3p hsa-miR-6828-3p hsa-miR-6832-3p hsa-miR-6832-5p hsa-miR-6833-3p hsa-miR-6835-3p hsa-miR-6855-5p hsa-miR-6871-5p hsa-miR-6873-5p hsa-miR-6875-3p hsa-miR-6878-3p hsa-miR-6878-5p hsa-miR-6879-5p hsa-miR-6890-5p hsa-miR-7106-3p hsa-miR-7114-3p hsa-miR-7157-5p hsa-miR-7158-3p hsa-miR-744-3p hsa-miR-766-3p hsa-miR-767-3p hsa-miR-7703 hsa-miR-7705 hsa-miR-7843-5p hsa-miR-7973
hsa-miR-8055 hsa-miR-8073 hsa-miR-8082 hsa-miR-8085 hsa-miR-8485 hsa-miR-9-3p hsa-miR-92a-2-5p hsa-miR-93-5p hsa-miR-9500

microRNA set: diphosphoinositol polyphosphate catabolic process (GO:0071544)
